Organism: Bos taurus
Source: Gene Ontology annotations
Aspect: molecular function
Evidence codes: IBA biological aspect of ancestor; IEA electronic annotation; ISS sequence or structural similarity

Genes annotated directly (1):
- RGN (regucalcin): enables, IEA; ISS; IBA

GO term: gluconolactonase activity
Catalysis of the reaction: D-glucono-1,5-lactone + H2O = D-gluconate.
Identifier: GO:0004341
Parent terms: is a carboxylic ester hydrolase activity
